# combined oxidative phosphorylation deficiency 2

Organism: Xenopus laevis
Source: Alliance of Genome Resources disease annotations
Evidence codes: IEA electronic annotation

A combined oxidative phosphorylation deficiency that has material basis in homozygous or compound heterozygous mutation in the MRPS16 gene on chromosome 10q22.2.

Associated genes (1):
- mrps16.L (mitochondrial ribosomal protein S16 L homeolog): implicated via orthology, IEA based on MRPS16 (Hsa)

Identifier: DOID:0111483
Synonyms: agenesis of corpus callosum with dysmorphism and fatal lactic acidosis; COMBINED OXIDATIVE PHOSPHORYLATION DEFECT TYPE 2; COXPD2; MRPS16-RELATED CONDITION
Parent terms: is a autosomal recessive disease; is a combined oxidative phosphorylation deficiency; is a lactic acidosis; is a Agenesis of Corpus Callosum; is a Craniofacial Abnormalities
